Organism: Mus musculus (genes given as human orthologs)
Source: Harmonizome dataset MPO Gene-Phenotype Associations
Set type: phenotype
Association: gene-phenotype associations from phenotyping studies of knockout mice
Measurement: association by various assays depending on phenotype

Genes (38):
- STUB1 (STIP1 homology and U-box containing protein 1)
- SORCS3 (sortilin related VPS10 domain containing receptor 3)
- ADRA1B (adrenoceptor alpha 1B)
- GRIN1 (glutamate ionotropic receptor NMDA type subunit 1)
- SHANK3 (SH3 and multiple ankyrin repeat domains 3)
- NREP (neuronal regeneration related protein)
- RASGRF1 (Ras protein specific guanine nucleotide releasing factor 1)
- GPR83 (G protein-coupled receptor 83)
- GABBR2 (gamma-aminobutyric acid type B receptor subunit 2)
- FMR1 (fragile X messenger ribonucleoprotein 1)
- CHRNB2 (cholinergic receptor nicotinic beta 2 subunit)
- KALRN (kalirin RhoGEF kinase)
- SYT4 (synaptotagmin 4)
- ESR1 (estrogen receptor 1)
- SORL1 (sortilin related receptor 1)
- WWC1 (WW and C2 domain containing 1)
- RYR3 (ryanodine receptor 3)
- SP4 (Sp4 transcription factor)
- SYN1 (synapsin I)
- OTC (ornithine transcarbamylase)
- DGCR8 (DGCR8 microprocessor complex subunit)
- SYN3 (synapsin III)
- APP (amyloid beta precursor protein)
- TNC (tenascin C)
- NR4A2 (nuclear receptor subfamily 4 group A member 2)
- THRB (thyroid hormone receptor beta)
- FOXN1 (forkhead box N1)
- GABBR1 (gamma-aminobutyric acid type B receptor subunit 1)
- CAMKK2 (calcium/calmodulin dependent protein kinase kinase 2)
- CACNA1B (calcium voltage-gated channel subunit alpha1 B)
- GABRA1 (gamma-aminobutyric acid type A receptor subunit alpha1)
- GM2A (ganglioside GM2 activator)
- KCNAB1 (potassium voltage-gated channel subfamily A regulatory beta subunit 1)
- HPRT1 (hypoxanthine phosphoribosyltransferase 1)
- ARX (aristaless related homeobox)
- TET1 (tet methylcytosine dioxygenase 1)
- ARSG (arylsulfatase G)
- TACR3 (tachykinin receptor 3)

Gene set: impaired learning
impaired ability to aquire lasting change in behavior that is the result of experience (Mammalian Phenotype Ontology, MP_0012315)
Link: http://www.informatics.jax.org/searches/Phat.cgi?id=MP:0012315
